Set: PHIP
Species: Homo sapiens
Database: Harmonizome dataset Pathway Commons Protein-Protein Interactions
Description: pleckstrin homology domain interacting protein. PHIP binds the pleckstrin homology (PH) domain of insulin receptor substrate-1 (IRS1; MIM 147545), modulates insulin signaling, and plays a role in pancreatic beta cell growth and survival (Farhang-Fallah et al., 2000 [PubMed 11018022]; Podcheko et al., 2007 [PubMed 17636024]).[supplied by OMIM, Jun 2009] (NCBI Entrez Gene Database, 55023)
Link: http://www.ncbi.nlm.nih.gov/gene/55023
Set type: interacting protein
Association: protein-protein associations from low-throughput or high-throughput protein-protein interaction data
Measurement: association by data aggregation

Genes (138):
- ACIN1 (apoptotic chromatin condensation inducer 1)
- ADNP (activity dependent neuroprotector homeobox)
- AGPS (alkylglycerone phosphate synthase)
- AIFM1 (apoptosis inducing factor mitochondria associated 1)
- AKAP8 (A-kinase anchoring protein 8)
- AKAP8L (A-kinase anchoring protein 8 like)
- ATAD2 (ATPase family AAA domain containing 2)
- ATG2B (autophagy related 2B)
- ATP2A3 (ATPase sarcoplasmic/endoplasmic reticulum Ca2+ transporting 3)
- BAG2 (BAG cochaperone 2)
- BAZ1B (bromodomain adjacent to zinc finger domain 1B)
- BCLAF1 (BCL2 associated transcription factor 1)
- BDH1 (3-hydroxybutyrate dehydrogenase 1)
- CAD (carbamoyl-phosphate synthetase 2, aspartate transcarbamylase, and dihydroorotase)
- CALU (calumenin)
- CCT3 (chaperonin containing TCP1 subunit 3)
- CCT4 (chaperonin containing TCP1 subunit 4)
- CEBPZ (CCAAT enhancer binding protein zeta)
- CENPA (centromere protein A)
- CLPB (ClpB family mitochondrial disaggregase)
- CPT1A (carnitine palmitoyltransferase 1A)
- CUL3 (cullin 3)
- CUL4A (cullin 4A)
- CUL4B (cullin 4B)
- DCUN1D1 (defective in cullin neddylation 1 domain containing 1)
- DDB1 (damage specific DNA binding protein 1)
- DDX20 (DEAD-box helicase 20)
- DDX27 (DEAD-box helicase 27)
- DICER1 (dicer 1, ribonuclease III)
- DKC1 (dyskerin pseudouridine synthase 1)
- DNAJA1 (DnaJ heat shock protein family (Hsp40) member A1)
- DNAJA2 (DnaJ heat shock protein family (Hsp40) member A2)
- DNAJA3 (DnaJ heat shock protein family (Hsp40) member A3)
- DNAJB11 (DnaJ heat shock protein family (Hsp40) member B11)
- DNAJB2 (DnaJ heat shock protein family (Hsp40) member B2)
- DNAJB6 (DnaJ heat shock protein family (Hsp40) member B6)
- DNTTIP2 (deoxynucleotidyltransferase terminal interacting protein 2)
- EBNA1BP2 (EBNA1 binding protein 2)
- ERLIN2 (ER lipid raft associated 2)
- ETV5 (ETS variant transcription factor 5)
- GCFC2 (GC-rich sequence DNA-binding factor 2)
- GCN1 (GCN1 activator of EIF2AK4)
- GEMIN2 (gem nuclear organelle associated protein 2)
- GEMIN4 (gem nuclear organelle associated protein 4)
- H1-10 (H1.10 linker histone)
- H3C2 (H3 clustered histone 2)
- HDAC11 (histone deacetylase 11)
- HEATR1 (HEAT repeat containing 1)
- HHIP (hedgehog interacting protein)
- HJURP (Holliday junction recognition protein)
- HSD17B12 (hydroxysteroid 17-beta dehydrogenase 12)
- HUWE1 (HECT, UBA and WWE domain containing E3 ubiquitin protein ligase 1)
- IGF2BP3 (insulin like growth factor 2 mRNA binding protein 3)
- IK (IK cytokine)
- IKZF1 (IKAROS family zinc finger 1)
- IRS1 (insulin receptor substrate 1)
- KDM1A (lysine demethylase 1A)
- MAIP1 (matrix AAA peptidase interacting protein 1)
- MCCC2 (methylcrotonyl-CoA carboxylase subunit 2)
- MDN1 (midasin AAA ATPase 1)
- MLF2 (myeloid leukemia factor 2)
- MSH6 (mutS homolog 6)
- MYCBP2 (MYC binding protein 2)
- NDUFA10 (NADH:ubiquinone oxidoreductase subunit A10)
- NOP2 (NOP2 nucleolar protein)
- NOP56 (NOP56 ribonucleoprotein)
- NR4A1 (nuclear receptor subfamily 4 group A member 1)
- NUP133 (nucleoporin 133)
- NUP153 (nucleoporin 153)
- NUP85 (nucleoporin 85)
- NUP93 (nucleoporin 93)
- NUP98 (nucleoporin 98 and 96 precursor)
- OBI1 (ORC ubiquitin ligase 1)
- PAXBP1 (PAX3 and PAX7 binding protein 1)
- PDCD11 (programmed cell death 11)
- PES1 (pescadillo ribosomal biogenesis factor 1)
- PML (PML nuclear body scaffold)
- PNN (pinin, desmosome associated protein)
- POLR2A (RNA polymerase II subunit A)
- POLR2B (RNA polymerase II subunit B)
- PPAN (peter pan homolog)
- PPP6R1 (protein phosphatase 6 regulatory subunit 1)
- PPP6R3 (protein phosphatase 6 regulatory subunit 3)
- PRKDC (protein kinase, DNA-activated, catalytic subunit)
- PRPF6 (pre-mRNA processing factor 6)
- RB1 (RB transcriptional corepressor 1)
- RBM12B-AS1 (RBM12B antisense RNA 1)
- RBM14 (RNA binding motif protein 14)
- RBM22 (RNA binding motif protein 22)
- RBM28 (RNA binding motif protein 28)
- RBM34 (RNA binding motif protein 34)
- RCN1 (reticulocalbin 1)
- RCN2 (reticulocalbin 2)
- RCOR2 (REST corepressor 2)
- RIF1 (replication timing regulatory factor 1)
- RNF2 (ring finger protein 2)
- RRP12 (ribosomal RNA processing 12 homolog)
- RUNX1 (RUNX family transcription factor 1)
- SEC16A (SEC16 homolog A, endoplasmic reticulum export factor)
- SF3A1 (splicing factor 3a subunit 1)
- SF3B2 (splicing factor 3b subunit 2)
- SIRT7 (sirtuin 7)
- SLC25A42 (solute carrier family 25 member 42)
- SMC1A (structural maintenance of chromosomes 1A)
- SMC3 (structural maintenance of chromosomes 3)
- SMC4 (structural maintenance of chromosomes 4)
- SMN2 (survival of motor neuron 2, centromeric)
- SNW1 (SNW domain containing 1)
- SON (SON DNA and RNA binding protein)
- SRRM2 (serine/arginine repetitive matrix 2)
- STAG1 (STAG1 cohesin complex component)
- STMN4 (stathmin 4)
- SUGT1 (SGT1 assembly cochaperone of MIS12 kinetochore complex)
- SUMO2 (small ubiquitin like modifier 2)
- SYNE2 (spectrin repeat containing nuclear envelope protein 2)
- TFIP11 (tuftelin interacting protein 11)
- THRAP3 (thyroid hormone receptor associated protein 3)
- TTC27 (tetratricopeptide repeat domain 27)
- TTF2 (transcription termination factor 2)
- TUBB3 (tubulin beta 3 class III)
- TUBB4A (tubulin beta 4A class IVa)
- UBC (ubiquitin C)
- UBR5 (ubiquitin protein ligase E3 component n-recognin 5)
- UTP14A (UTP14A small subunit processome component)
- UTP18 (UTP18 small subunit processome component)
- UTP4 (UTP4 small subunit processome component)
- UTP6 (UTP6 small subunit processome component)
- WDR33 (WD repeat domain 33)
- WDR36 (WD repeat domain 36)
- WDR74 (WD repeat domain 74)
- WRNIP1 (WRN helicase interacting protein 1)
- XAB2 (XPA binding protein 2)
- YBX2 (Y-box binding protein 2)
- YBX3 (Y-box binding protein 3)
- YLPM1 (YLP motif containing 1)
- ZFR (zinc finger RNA binding protein)
- ZMYM2 (zinc finger MYM-type containing 2)
- ZNF326 (zinc finger protein 326)
